# embryonic digestive tract development

Organism: Danio rerio
Source: Gene Ontology annotations
Aspect: biological process
Evidence codes: IMP mutant phenotype

The process whose specific outcome is the progression of the gut over time, from its formation to the mature structure during embryonic development. The gut is the region of the digestive tract extending from the beginning of the intestines to the anus.

Genes annotated directly (3):
- ascl1a (achaete-scute family bHLH transcription factor 1a): acts upstream of or within, IMP PMID:23352790
- hnf1ba (HNF1 homeobox Ba): acts upstream of or within, IMP PMID:11731484
- yap1 (Yes1 associated transcriptional regulator): acts upstream of or within, IMP PMID:29859190

Further genes annotated to more specific terms (3):
- smo (smoothened, frizzled class receptor)
- shha (sonic hedgehog signaling molecule a)
- tcf21 (transcription factor 21)

Identifier: GO:0048566
Parent terms: is a digestive tract development; is a embryonic organ development
Child terms with annotated genes: embryonic digestive tract morphogenesis (3)
